platelet activating factor biosynthetic process (GO:0006663)
Homo sapiens, miEAA, GO Annotations indirect mature

microRNAs (48):
- hsa-miR-10a-5p
- hsa-miR-1207-5p
- hsa-miR-1228-3p
- hsa-miR-124-3p
- hsa-miR-132-3p
- hsa-miR-146b-5p
- hsa-miR-16-5p
- hsa-miR-181a-5p
- hsa-miR-1827
- hsa-miR-1909-3p
- hsa-miR-192-5p
- hsa-miR-2114-5p
- hsa-miR-2115-3p
- hsa-miR-215-5p
- hsa-miR-24-3p
- hsa-miR-2682-5p
- hsa-miR-30a-5p
- hsa-miR-3157-5p
- hsa-miR-342-3p
- hsa-miR-34b-5p
- hsa-miR-375-3p
- hsa-miR-3929
- hsa-miR-4284
- hsa-miR-4310
- hsa-miR-4478
- hsa-miR-449c-5p
- hsa-miR-4649-3p
- hsa-miR-4691-3p
- hsa-miR-4711-5p
- hsa-miR-4738-3p
- hsa-miR-4755-3p
- hsa-miR-4763-3p
- hsa-miR-485-5p
- hsa-miR-548av-3p
- hsa-miR-5588-3p
- hsa-miR-5690
- hsa-miR-665
- hsa-miR-6722-3p
- hsa-miR-6746-5p
- hsa-miR-6771-5p
- hsa-miR-6783-5p
- hsa-miR-6808-5p
- hsa-miR-6884-5p
- hsa-miR-6893-5p
- hsa-miR-7157-5p
- hsa-miR-7160-5p
- hsa-miR-7977
- hsa-miR-940
